retrovesicular ganglion(WBbt:0005656)
Caenorhabditis elegans, WormEnrichr library Anatomic Associations WormBase 2018

Set type: genes associated with an anatomical structure

Genes (17):
daf-4, egl-44, hid-1, let-70, mau-2, nhx-5, pges-2, pnc-1, rsbp-1, rskd-1, sel-2, sir-2.1, tba-1, tba-8, unc-1, unc-16, unc-69
